Relations of Homo sapiens BPNT2 in curated interaction databases, through Pathway Commons

BPNT2 interacts with ABCB8 (BioGRID) [PMID 22939629]; ATP1B3 (IntAct/BioGRID) [PMID 26186194, 28514442]; C1orf198 (BioGRID) [PMID 33961781]; CD1B (IntAct/BioGRID) [PMID 26186194, 28514442, 33961781]; CLEC12B (BioGRID) [PMID 33961781]; CRP (IntAct/BioGRID) [PMID 28514442]; CSGALNACT2 (BioGRID) [PMID 33961781]; CYB5R3 (BioGRID) [PMID 31536960]; DDRGK1 (BioGRID) [PMID 22939629]; EFNA5 (BioGRID) [PMID 33961781]; ENPP6 (IntAct/BioGRID) [PMID 26186194, 28514442]; FAM20C (BioGRID) [PMID 32149426]; GOLPH3 (BioGRID) [PMID 33961781]; GOLPH3L (BioGRID) [PMID 33961781]; HLA-DRA (IntAct/BioGRID) [PMID 26186194, 28514442]; HLA-DRB1 (IntAct/BioGRID) [PMID 28514442]; HTR3C (IntAct/BioGRID) [PMID 26186194, 28514442, 33961781]; LCN9 (BioGRID) [PMID 33961781]; MAN1A1 (BioGRID) [PMID 33961781]; MCOLN3 (IntAct/BioGRID) [PMID 26186194, 28514442]; MLH3 (IntAct/BioGRID) [PMID 30021884]; MPPE1 (IntAct/BioGRID) [PMID 28514442]; N4BP3 (IntAct/BioGRID) [PMID 30021884]; OCRL (BioGRID) [PMID 35271311]; PCDHB11 (IntAct/BioGRID) [PMID 28514442].
BPNT2 interacts with PCDHGA7 (BioGRID) [PMID 33961781]; PCDHGC5 (BioGRID) [PMID 33961781]; PLTP (IntAct/BioGRID) [PMID 26186194, 28514442]; PON2 (BioGRID) [PMID 26186194, 33961781]; PTCH1 (IntAct/BioGRID) [PMID 26186194, 28514442, 33961781]; PTPRN (BioGRID) [PMID 33961781]; RAB39B (BioGRID) [PMID 33961781]; RPN2 (BioGRID) [PMID 36168628]; SCGB2A2 (BioGRID) [PMID 33961781]; SDHA (BioGRID) [PMID 22939629]; SEC61B (BioGRID) [PMID 34079125]; SOAT1 (BioGRID) [PMID 33961781]; ST3GAL4 (BioGRID) [PMID 26186194]; ST8SIA4 (IntAct/BioGRID) [PMID 28514442]; TCTN2 (IntAct/BioGRID) [PMID 28514442, 33961781]; TGOLN2 (BioGRID) [PMID 35696571]; TMPRSS13 (BioGRID) [PMID 33961781]; TNFSF13B (IntAct/BioGRID) [PMID 26186194, 28514442]; TOMM6 (BioGRID) [PMID 31536960]; TPT1 (BioGRID) [PMID 28846114]; TRIM67 (BioGRID) [PMID 36215168]; UQCC3 (BioGRID) [PMID 22939629]; UST (IntAct/BioGRID) [PMID 28514442]; VIRMA (BioGRID) [PMID 29507755].